Organism: Rattus norvegicus
Source: Gene Ontology annotations
Aspect: molecular function
Evidence codes: IEA electronic annotation

Genes annotated directly (1):
- Amdhd1 (amidohydrolase domain containing 1): enables, IEA

GO term: imidazolonepropionase activity
Catalysis of the reaction: (S)-3-(4-oxo-4,5-dihydro-1H-imidazol-5-yl)propanoic acid + H2O = N-formimidoyl-L-glutamate + H+.
Identifier: GO:0050480
Parent terms: is a hydrolase activity, acting on carbon-nitrogen (but not peptide) bonds, in cyclic amides
